Disease: stomach carcinoma
Species: Homo sapiens
Database: Rat Genome Database disease ontology annotations
Description: A stomach cancer that is located in the stomach.
Identifier: DOID:5517
Synonyms: cancer of the stomach; carcinoma of stomach; gastric carcinoma
Parent terms: is a stomach cancer; is a carcinoma
Child terms with annotated genes: gastric adenocarcinoma (59); gastric cardia carcinoma (2); gastric body carcinoma (1)
Evidence codes: HEP high-throughput expression pattern; IAGP association of genotype and phenotype; IDA direct assay; IEP expression pattern; IMP mutant phenotype; ISO sequence orthology

Genes annotated directly (39):
- GPX1 (glutathione peroxidase 1): exacerbates, HEP PMID:8001233
- BCL2L10 (BCL2 like 10): IDA PMID:21171085; IEP PMID:21171085; ISO PMID:21171085
- KRAS (KRas proto-oncogene, GTPase): IAGP PMID:7773929
- CXCL8 (C-X-C motif chemokine ligand 8): susceptibility, IAGP PMID:31522447
- GRB7 (growth factor receptor bound protein 7): IEP PMID:9125150
- KDM5A (lysine demethylase 5A): IEP PMID:23794145
- KDM4C (lysine demethylase 4C): severity, IEP PMID:24418035
- KMT2C (lysine methyltransferase 2C): severity, IEP PMID:25222251
- FGFR2 (fibroblast growth factor receptor 2): treatment, IMP PMID:31255687
- XRCC1 (X-ray repair cross complementing 1): onset, IAGP PMID:20863780
- ATP6V1C1 (ATPase H+ transporting V1 subunit C1): IEP PMID:23722107
- MDC1 (mediator of DNA damage checkpoint 1): severity, IEP PMID:23569343
- BRCA1 (BRCA1 DNA repair associated): disease progression, IEP PMID:23569343
- ATM (ATM serine/threonine kinase): IAGP from ClinVar PMID:10397742
- PARP1 (poly(ADP-ribose) polymerase 1): susceptibility, IAGP PMID:18716896
- SLC3A2 (solute carrier family 3 member 2): disease progression, IEP PMID:29179459
- SPARC (secreted protein acidic and cysteine rich): ISO PMID:12359048
- TNFAIP3 (TNF alpha induced protein 3): IEP PMID:31153693
- CCND2 (cyclin D2): disease progression, IEP PMID:14612939; IEP PMID:9778110 | severity, IDA PMID:14612939
- ARID1A (AT-rich interaction domain 1A): disease progression, HEP PMID:24767857
- KDM4A (lysine demethylase 4A): severity, IEP PMID:24802408
- BIRC5 (baculoviral IAP repeat containing 5): ISO PMID:12854136
- RNF43 (ring finger protein 43): IAGP PMID:24816253 | exacerbates, IEP PMID:26184844
- XPO1 (exportin 1): exacerbates, IEP PMID:24026662
- CDKN1A (cyclin dependent kinase inhibitor 1A): disease progression, IEP PMID:11745255
- ERBB3 (erb-b2 receptor tyrosine kinase 3): disease progression, IEP PMID:21709195
- MMP2 (matrix metallopeptidase 2): ISO PMID:20434464
- MUTYH (mutY DNA glycosylase): IAGP PMID:15273732
- LETMD1 (LETM1 domain containing 1): IEP PMID:12879013
- BCOR (BCL6 corepressor): disease progression, IAGP PMID:27313181
- MMP9 (matrix metallopeptidase 9): ISO PMID:20434464
- MRE11 (MRE11 double strand break repair nuclease): IAGP PMID:15319296
- AZGP1 (alpha-2-glycoprotein 1, zinc-binding): disease progression, IEP PMID:23935945
- CBLB (Cbl proto-oncogene B): disease progression, IDA PMID:28334634 | severity, IEP PMID:20038312
- SPINT1 (serine peptidase inhibitor, Kunitz type 1): severity, IEP PMID:16273651
- ERBB4 (erb-b2 receptor tyrosine kinase 4): disease progression, IEP PMID:21709195
- ERBB2 (erb-b2 receptor tyrosine kinase 2): disease progression, IEP PMID:21709195
- MMP1 (matrix metallopeptidase 1): IEP PMID:20944126
- CBX7 (chromobox 7): IEP PMID:22041561

Further genes annotated to more specific terms (54):
PSCA STAT5A ALB STAT2 NRAS STAT6 BIRC2 PLCE1 PTPN13 APC KMT2D STAT1 TP53 APOC1 PMEPA1 MAPK14 HLA-DQA1 ALX4 STAT3 CALR PIK3CA RAC1 GPX4 IL6 CAT
STAT5B GLI1 BIRC3 BIRC7 IRF1 PTPRA RNASET2 APOC3 CD44 IL1B MIR20A HNRNPA0 PTPRZ1 AMIGO2 XIAP SMO RTEL1 C3 CDH1 ABCA13 DNMT3B NAIP MIR31 SLC7A5 CDK12
CDC73 STAT4 MAP2K4 UBR5
